# uterus morphogenesis

Organism: Rattus norvegicus
Source: Gene Ontology annotations
Aspect: biological process
Evidence codes: IEA electronic annotation; ISO sequence orthology

The process in which anatomical structures of the uterus are generated and organized.

Genes annotated directly (6):
- Stra6 (signaling receptor and transporter of retinol STRA6): involved in, ISO
- Wnt9b (Wnt family member 9B): acts upstream of or within, ISO
- Kdm5b (lysine demethylase 5B): acts upstream of or within, ISO
- Nipbl (NIPBL, cohesin loading factor): involved in, IEA; ISO
- Wnt7a (Wnt family member 7A): involved in, IEA; ISO
- Ash1l (ASH1 like histone lysine methyltransferase): acts upstream of or within, ISO

Identifier: GO:0061038
Parent terms: is a developmental process involved in reproduction; is a animal organ morphogenesis; part of uterus development
